Organism: Canis lupus familiaris
Source: Gene Ontology annotations
Aspect: biological process
Evidence codes: IEA electronic annotation

Genes annotated directly: involved in, IEA (5):
- NME5 (NME/NM23 family member 5)
- RBM46 (RNA binding motif protein 46)
- RHBDD1 (rhomboid domain containing 1)
- TMEM119 (transmembrane protein 119)
- VPS54 (VPS54 subunit of GARP complex)

Further genes annotated to more specific terms (119):
- TUBG1 (tubulin, gamma 1)
- CATSPERZ (catsper channel auxiliary subunit zeta)
- RFX2 (regulatory factor X2)
- NECTIN2 (nectin cell adhesion molecule 2)
- DNAH12 (dynein axonemal heavy chain 12)
- DDX25 (DEAD-box helicase 25)
- STK33 (serine/threonine kinase 33)
- CFAP44 (cilia and flagella associated protein 44)
- IQCN (IQ motif containing N)
- PLN (phospholamban)
- SPEM1
- TDRD5 (tudor domain containing 5)
- DNAH3 (dynein axonemal heavy chain 3)
- TTLL5 (tubulin tyrosine ligase like 5)
- TMPRSS12 (transmembrane serine protease 12)
- RSPH1 (radial spoke head component 1)
- CCDC42 (coiled-coil domain containing 42)
- GARIN1A (golgi associated RAB2 interactor 1A)
- DNAH1 (dynein axonemal heavy chain 1)
- CFAP206 (cilia and flagella associated protein 206)
- TSSK3 (testis specific serine kinase 3)
- CATSPER2 (cation channel sperm associated 2)
- EFCAB9 (EF-hand calcium binding domain 9)
- CFAP54 (cilia and flagella associated protein 54)
- YIF1B (Yip1 interacting factor homolog B, membrane trafficking protein)
- TTC12 (tetratricopeptide repeat domain 12)
- A0A8I3PT12
- CFTR (CF transmembrane conductance regulator)
- DRC7 (dynein regulatory complex subunit 7)
- LOC119878901 (synaptonemal complex protein 3-like)
- BRDT (bromodomain testis associated)
- IFT81 (intraflagellar transport 81)
- ACTL7A (actin like 7A)
- CFAP61 (cilia and flagella associated protein 61)
- ARMC12 (armadillo repeat containing 12)
- GALNTL5 (polypeptide N-acetylgalactosaminyltransferase like 5)
- CHD5 (chromodomain helicase DNA binding protein 5)
- CEP57 (centrosomal protein 57)
- TSSK2 (testis specific serine kinase 2)
- DRC9 (dynein regulatory complex subunit 9)
- ARMC2 (armadillo repeat containing 2)
- CABYR (calcium binding tyrosine phosphorylation regulated)
- LRRC46 (leucine rich repeat containing 46)
- CEP131 (centrosomal protein 131)
- PIWIL1 (piwi like RNA-mediated gene silencing 1)
- SUN5 (Sad1 and UNC84 domain containing 5)
- CCDC181 (coiled-coil domain containing 181)
- CATSPERB (cation channel sperm associated auxiliary subunit beta)
- MEIOC (meiosis specific with coiled-coil domain)
- SOX30 (SRY-box transcription factor 30)
- TNP1 (transition protein 1)
- CFAP20 (cilia and flagella associated protein 20)
- PLD6 (phospholipase D family member 6)
- ACTL9 (actin like 9)
- ING2 (inhibitor of growth family member 2)
- LOC486445 (RIMS-binding protein 3A-like)
- LOC111097660 (ribosome biogenesis protein NSA2 homolog)
- A0A8I3NQQ8
- PDCL2 (phosducin like 2)
- MNS1 (meiosis specific nuclear structural 1)
- CHN2 (chimerin 2)
- SEPTIN12 (septin 12)
- PCSK4 (proprotein convertase subtilisin/kexin type 4)
- SPEF2 (sperm flagellar 2)
- TSSK4 (testis specific serine kinase 4)
- ADGRG2 (adhesion G protein-coupled receptor G2)
- FNDC8 (fibronectin type III domain containing 8)
- CDYL (chromodomain Y like)
- CFAP43 (cilia and flagella associated protein 43)
- SPAG17 (sperm associated antigen 17)
- SPAG6 (sperm associated antigen 6)
- TUBA8 (tubulin alpha 8)
- CCDC62 (coiled-coil domain containing 62)
- CCDC136 (coiled-coil domain containing 136)
- CCER1 (coiled-coil glutamate rich protein 1)
- AGFG1 (ArfGAP with FG repeats 1)
- PYGO1 (pygopus family PHD finger 1)
- CATSPER4 (cation channel sperm associated 4)
- TBC1D21 (TBC1 domain family member 21)
- AGFG2 (ArfGAP with FG repeats 2)
- BBOF1 (basal body orientation factor 1)
- CFAP47 (cilia and flagella associated protein 47)
- CFAP157 (cilia and flagella associated protein 157)
- TTC21A (tetratricopeptide repeat domain 21A)
- SPACA1 (sperm acrosome associated 1)
- TSSK6 (testis specific serine kinase 6)
- MEIG1 (meiosis/spermiogenesis associated 1)
- PYGO2 (pygopus family PHD finger 2)
- SLC9A8 (solute carrier family 9 member A8)
- PRKACA (protein kinase cAMP-activated catalytic subunit alpha)
- ZMYND12 (zinc finger MYND-type containing 12)
- CCDC146 (coiled-coil domain containing 146)
- IQCF1 (IQ motif containing F1)
- PVR (PVR cell adhesion molecule)
- PRM2 (protamine 2)
- LOC102152531 (synaptonemal complex protein 3-like)
- ELSPBP1 (epididymal sperm binding protein 1)
- CFAP97D1 (CFAP97 domain containing 1)
- FNDC3A (fibronectin type III domain containing 3A)
- TNP2 (transition protein 2)
- DPY19L2 (dpy-19 like 2)
- SPPL2C (signal peptide peptidase like 2C)
- SEC23IP (SEC23 interacting protein)
- ZPBP2 (zona pellucida binding protein 2)
- A0A8I3RSS6
- DZIP1 (DAZ interacting zinc finger protein 1)
- TPGS1 (tubulin polyglutamylase complex subunit 1)
- TSSK1 (testis specific serine kinase 1)
- CATSPER3 (cation channel sperm associated 3)
- CCR6 (C-C motif chemokine receptor 6)
- ROPN1 (rhophilin associated tail protein 1)
- DNAH7 (dynein axonemal heavy chain 7)
- GK2 (glycerol kinase 2)
- CFAP65 (cilia and flagella associated protein 65)
- ABHD2 (abhydrolase domain containing 2, acylglycerol lipase)
- ACRBP (acrosin binding protein)
- ZPBP (zona pellucida binding protein)
- LOC119881789 (profilin-4)
- CATSPERE (catsper channel auxiliary subunit epsilon)

GO term: spermatid differentiation
The process whose specific outcome is the progression of a spermatid over time, from initial commitment of the cell to a specific fate, to the fully functional differentiated cell.
Identifier: GO:0048515
Synonyms: spermatid cell differentiation
Parent terms: is a developmental process involved in reproduction; is a cellular process involved in reproduction in multicellular organism; is a cell differentiation; part of spermatogenesis
Child terms with annotated genes: spermatid development (120)
